GO term: (3S)-3-hydroxyacyl-CoA dehydrogenase (NAD+) activity
Species: Dictyostelium discoideum
Database: Gene Ontology annotations
Description: Catalysis of the reaction: a (3S)-3-hydroxyacyl-CoA + NAD+ = a 3-oxoacyl-CoA + NADH + H+.
Identifier: GO:0003857
Parent terms: is a oxidoreductase activity, acting on the CH-OH group of donors, NAD or NADP as acceptor
Aspect: molecular function
Evidence codes: IBA biological aspect of ancestor; IEA electronic annotation

Genes annotated directly (1):
- mfeA (hypothetical protein): enables, IEA; IBA
